Organism: Saccharomyces cerevisiae S288C
Source: Gene Ontology annotations
Aspect: biological process
Evidence codes: IMP mutant phenotype

Genes annotated directly (7):
- EXO1 (Rad2 family nuclease EXO1): involved in, IMP PMID:41140146
- MRC1 (chromatin-modulating protein MRC1): involved in, IMP PMID:18321795
- RAD27 (multifunctional nuclease RAD27): involved in, IMP PMID:41140146
- TOF1 (Tof1p): involved in, IMP PMID:18321795
- FOB1 (replication fork barrier binding protein FOB1): involved in, IMP PMID:16507999
- CSM3 (Csm3p): involved in, IMP PMID:18321795
- POL30 (proliferating cell nuclear antigen): involved in, IMP PMID:41140146

Further genes annotated to more specific terms (20):
FPR4, CTF8, RAD50, CTF18, CDC9, RTT109, CSM2, ORC1, PBP1, SRC1, SHU1, MRE11, NUR1, SEM1, DNL4, SHU2, DCC1, XRS2, YCS4, RTG2

GO term: maintenance of DNA repeat elements
Any process involved in sustaining the fidelity and copy number of DNA repeat elements.
Identifier: GO:0043570
Parent terms: is a DNA metabolic process; is a chromosome organization
Child terms with annotated genes: maintenance of DNA trinucleotide repeats (11); maintenance of rDNA (12)
